PTF1A (pancreas associated transcription factor 1a)
Homo sapiens, ChEA3 tissue library, lymphatic

Content: genes co-expressed with the factor in samples of this tissue

Co-expressed genes (300):
AQP12B, SYCN, INS, PNLIPRP2, CELA3A, CPA2, CTRB2, CPA1, CLPS, CEL, AC104389.1, CTRB1, GP2, GCG, RBPJL, CHGA, REG3G, HBG1, PRSS1, RP6-149D17.1, HBE1, HBZ, ALAS2, CCKAR, EPB42,
HBG2, HBM, HBA2, DLK1, CRYBA2, AQP12A, PLA2G1B, SERPINI2, GYPA, CTRC, TRIM10, TMCC2, HBA1, CPB1, SPTA1, PNLIPRP1, NKX6-1, HEMGN, AHSP, DPEP1, KCNK16, CRABP1, GYPB, ANK1, SFRP5,
HBBP1, SST, MADCAM1, SPTB, GATA1, SLC4A1, IGF2, CELA3B, ASTN1, RHAG, PLPPR5, GFRA3, BPGM, HBQ1, PRSS35, LY6G6D, VWA5B2, XPO7, PPY, RNF186, SPINK1, TCF21, TMEM196, XK, HMBS,
SEMA6D, OSBP2, MAGEL2, MIMS3P, DADB-110M10.7, XXBAC-BPG32J3.19, RP11-307E17.11, DAMA-236L13.19, KLF1, SHISA7, GATA5, TRIM58, SCGN, CFTR, AQP8, PRSS3P2, SCG5, ADRA1D, LRRC4B, NFE2, RIPOR3, GAP43, PRR35, DCAF12, SLC25A37,
PHOSPHO1, ATP1B2, CTSE, PGM5P4, CTC-756D1.1, GP9, PCDH18, MYL4, SGCG, PF4, GFRA2, ERP27, NYNRIN, NKX2-5, FRZB, CFC1B, KRT35, LTBP4, STRADB, UCN3, SMTNL2, SLC39A5, PDGFRB, KAZALD1, NCOA4,
CNTN1, MFSD2B, RUNDC3A, BTBD17, EFNB3, COL5A1, AGTR2, CHRM4, PLEKHA6, DMTN, KEL, TSPO2, RHCE, APLNR, GPR88, EPHA8, TUBB1, IL22RA1, ELN, LRRN4, ADCYAP1R1, EFNB1, CCDC8, IL17RD, ADGRA2,
GPR119, TLX1, GATM, SSTR1, UBE2O, PCSK1N, PTK7, BRINP2, MEST, COL6A6, SNCA, SLC35D3, RP11-331F4.4, TMEM72, IFIT1B, LY6G6F, FECH, ST8SIA3, NPHS2, MIMS2, EMILIN1, NGFR, REG1A, SLC2A1, CADM2,
GRIK2, ANTXR1, P3H2, KANK4, RNF10, INS-IGF2, EDN3, CAPN6, KCNH2, PLVAP, TGFBI, PTPRD, COL3A1, SLC6A9, PHOX2B, GPC6, ITGA2B, GLI2, TLCD4, CTD-2233C11.3, FAM171A2, BCAM, FIBIN, TMEM132E, GYPE,
OPCML, ABCB10, NATD1, SGCD, KCTD16, CORO2B, NPR3, PPBP, IGDCC4, LGMN, TRAK2, CHODL, SLC40A1, RPS17P8, RHOXF1P3, OIT3, GAD2, COL1A1, FBLN5, ABCC13, MKRN1, ISYNA1, LEFTY1, GFI1B, CNTN4,
TATDN2P3, FHDC1, LINGO1, CLDN6, NKX3-2, CETP, TIMD4, STC2, MARCHF8, PTN, SLC16A12, FBN3, EDNRA, SLIT2, CALCR, GUCY1B1, MNX1, KIRREL1, LY6H, FRAS1, LRRC3B, FGF12, KIF12, FAXDC2, VCAM1,
CNGA3, SLC16A9, UNC5C, ZNF402P, NKX2-3, SLC30A8, EPOR, SOX6, BLVRB, CPNE4, DNAJC6, ROR2, SEMA5A, SCTR, H1-0, ISLR, PLAGL1, CACNA2D2, TLE2, ANK2, DENND2A, RFX6, CTTNBP2, MPP1, TACR3,
GPBAR1, CACNA1G, DCX, ADCY5, WNK2, ADGRL2, SLC25A39, ARHGAP1, ADAMTS16, CADPS, PAK5, CSF1R, BGN, SLC14A1, ZNF503, BNIP3L, VEGFA, LAMC3, MAGED2, CPOX, SLC4A4, ELFN1, KLHL13, BRSK2, MEIS1
